Organism: Sus scrofa
Source: Gene Ontology annotations
Aspect: biological process
Evidence codes: IBA biological aspect of ancestor; IEA electronic annotation

Genes annotated directly (4):
- ALDH4A1 (aldehyde dehydrogenase 4 family member A1): involved in, IEA
- DAO (D-amino acid oxidase): involved in, IEA; IBA
- PRODH (proline dehydrogenase 1): involved in, IEA
- PRODH2 (proline dehydrogenase 2): involved in, IEA

GO term: L-proline catabolic process
The chemical reactions and pathways resulting in the breakdown of L-proline.
Identifier: GO:0006562
Synonyms: proline breakdown; proline catabolism; proline degradation
Parent terms: is a L-proline metabolic process; is a amino acid catabolic process; is a proteinogenic amino acid catabolic process
